GO term: actin filament-based process
Species: Schizosaccharomyces pombe
Database: Gene Ontology annotations
Description: Any cellular process that depends upon or alters the actin cytoskeleton, that part of the cytoskeleton comprising actin filaments and their associated proteins.
Identifier: GO:0030029
Parent terms: is a cellular process
Child terms with annotated genes: actin cytoskeleton organization (88); actin filament-based movement (2); actin filament severing (3)
Aspect: biological process
Evidence codes: IEA electronic annotation

Genes annotated directly (1):
- aip1 (actin cortical patch component Aip1): involved in, IEA

Further genes annotated to more specific terms (89):
- rho3 (Rho family GTPase Rho3)
- myo1 (myosin I myo1)
- myo2 (myosin II heavy chain myo2)
- cnt6 (centaurin ADOP ribosylation factor GTPase-activating protein)
- SPOM_SPBC1289.14 (adducin)
- cdc3 (profilin)
- rga1 (Rho-type GTPase-activating protein Rga1)
- adf1 (cofilin)
- fus1 (formin Fus1)
- gmf1 (actin regulatory protein gmf1)
- vrp1 (verprolin)
- myo51 (myosin type V)
- rga8 (putatiRho-type GTPase-activating protein Rga8)
- arp3 (ARP2/3 actin-organizing complex actin-related protein subunit Arp3)
- ppk29 (Ark1/Prk1 family protein kinase Ppk29)
- lsb4 (actin cortical patch component Lsb4)
- gea1 (guanyl-nucleotide exchange factor)
- arc3 (ARP2/3 actin-organizing complex subunit Arc21)
- arc1 (ARP2/3 actin-organizing complex WD repeat subunit Sop2)
- rng3 (UCS-domain protein Rng3)
- for3 (formin For3)
- wsp1 (actin assembly factor)
- rng9 (protein Rng9)
- cdc15 (F-BAR domain protein Cdc15)
- gyp3 (GTPase-activating protein Gyp3)
- acp2 (F-actin-capping protein beta subunit acp2)
- dip1 (endocytosis protein Dip1)
- mug14 (adducin, involved in actin cytoskeleton organization)
- spa2 (GTPase-activating protein)
- cam2 (myosin I light chain Cam2)
- rdi1 (Rho GDP dissociation inhibitor Rdi1)
- lsb5 (protein lsb5)
- rho4 (Rho family GTPase Rho4)
- hob3 (BAR adaptor protein Hob3)
- cap1 (adenylyl cyclase-associated protein Cap1)
- arc5 (ARP2/3 actin-organizing complex subunit Arc5)
- ain1 (alpha-actinin)
- cdc12 (cytokinetic formin Cdc12)
- ent1 (epsin)
- cdc4 (myosin II light chain cdc4)
- end3 (actin cortical patch component End3)
- rga7 (Rho-type GTPase-activating protein Rga7)
- myo52 (myosin type V)
- fim1 (fimbrin)
- orb6 (serine/threonine protein kinase Orb6)
- end4 (clathrin adaptor End4)
- pxl1 (paxillin-like protein Pxl1)
- rho2 (Rho family GTPase Rho2)
- lsb1 (SH3 domain-containing protein)
- aim21 (protein Aim21)
- mcp4 (protein Mcp4/Mug101)
- bbc1 (SH3 domain-containing protein)
- cnt5 (centaurin Cnt5)
- twf1 (twinfilin)
- crn1 (coronin Crn1)
- rho5 (Rho family GTPase Rho5)
- rlc1 (myosin II regulatory light chain Rlc1)
- arc4 (ARP2/3 actin-organizing complex subunit Arc4)
- rid1 (GTPase-binding protein Rid1)
- nak1 (PAK-like kinase Nak1)
- tea4 (tip elongation aberrant protein Tea4)
- cdc8 (tropomyosin)
- fic1 (contractile ring-membrane anchor Fic1)
- acp1 (F-actin-capping protein alpha subunit)
- pom1 (DYRK family cell polarity protein kinase Pom1)
- rng2 (IQ motif containing GTPase activating protein)
- rho1 (Rho family GTPase Rho1)
- rax2 (cell polarity factor Rax2)
- bud6 (actin-interacting protein 3)
- bzz1 (diacylglycerol-binding protein Bzz1)
- arc2 (ARP2/3 actin-organizing complex subunit Arc34)
- ppk38 (Ark1/Prk1 family protein kinase Ppk38)
- rgf1 (RhoGEF family guanine nucleotide exchange factor Rgf1)
- shd1 (Sla1 family protein Shd1)
- cdc42 (Rho family GTPase Cdc42)
- stg1 (SM22/transgelin-like actin-modulating protein Stg1)
- rng8 (protein Rng8)
- act1 (actin)
- cyk3 (cytokinesis protein Cyk3)
- efr3 (protein efr3)
- myp2 (Myo3-like myosin II heavy chain myp2)
- ppk30 (Ark1/Prk1 family protein kinase Ppk30)
- arp2 (ARP2/3 actin-organizing complex actin-related protein subunit Arp2)
- shk1 (PAK-like kinase Shk1)
- imp2 (F-BAR domain protein Imp2)
- kin1 (MARK/PAR-1 kinase Kin1)
- naa25 (NatB N-acetyltransferase complex regulatory subunit Naa25)
- slm1 (cytoskeletal signaling protein)
- mid1 (anillin-related medial ring protein Mid1)
